# I5 neuron(WBbt:0004740)

Organism: Caenorhabditis elegans
Source: WormEnrichr library Anatomic Associations WormBase 2018
Set type: genes associated with an anatomical structure

Genes (17):
- acr-15 (Acetylcholine receptor subunit alpha-type acr-15)
- ceh-34 (Homeobox protein ceh-34)
- dbl-1 (Protein dbl-1)
- eat-20 (Abnormal pharyngeal pumping eat-20)
- eat-4 (Major facilitator superfamily (MFS) profile domain-containing protein;putative vesicular glutamate transporter eat-4)
- flp-13 (SPSAVPLIRF-amide)
- flp-2 (SPREPIRF-amide)
- flp-4 (FMRF-Like Peptide)
- gpa-2 (Guanine nucleotide-binding protein alpha-2 subunit)
- ins-10 (INSulin related)
- pnc-1 (nicotinamidase)
- ric-19 (Resistance to inhibitors of cholinesterase protein 19)
- sng-1 (Synaptogyrin homolog 1)
- tbx-2 (T-box protein 2)
- unc-4 (Homeobox protein unc-4)
- unc-6 (Netrin unc-6)
- unc-7 (Innexin;Innexin unc-7)
